# structural constituent of cytoskeleton

Organism: Homo sapiens
Source: Gene Ontology annotations
Aspect: molecular function
Evidence codes: IBA biological aspect of ancestor; IC inferred by curator; IDA direct assay; IEA electronic annotation; IMP mutant phenotype; ISS sequence or structural similarity; NAS non-traceable author statement; TAS traceable author statement

The action of a molecule that contributes to the structural integrity of a cytoskeletal structure.

Genes annotated directly (75):
- HIP1 (huntingtin interacting protein 1): enables, TAS PMID:9140394
- ACTL7A (actin like 7A): enables, TAS PMID:10373328
- ARPC2 (actin related protein 2/3 complex subunit 2): enables, IDA PMID:11741539; TAS PMID:9230079
- BICD1 (BICD cargo adaptor 1): enables, TAS PMID:9367685
- KRT16 (keratin 16): enables, NAS PMID:2451124; IEA
- ANK1 (ankyrin 1): enables, TAS PMID:8640229; IEA
- KRT14 (keratin 14): enables, IDA (occurs in keratinocyte; occurs in keratin filament) PMID:11724817; TAS PMID:7525408
- ACTA1 (actin alpha 1, skeletal muscle): enables, TAS PMID:10508519; IBA
- BFSP2 (beaded filament structural protein 2): enables, TAS PMID:9628810
- KRT15 (keratin 15): enables, TAS PMID:2580298; ISS
- INA (internexin neuronal intermediate filament protein alpha): enables, TAS PMID:7769995
- NEFH (neurofilament heavy chain): enables, IMP PMID:7536898; ISS; IEA
- KRT5 (keratin 5): enables, TAS PMID:7520042
- KRT6A (keratin 6A): enables, NAS PMID:7543104
- KRT31 (keratin 31): enables, TAS PMID:9405442
- PLS1 (plastin 1): enables, TAS PMID:8139549
- DES (desmin): enables, TAS PMID:9736733; IBA
- CD2AP (CD2 associated protein): enables, TAS PMID:10339567
- SPTBN1 (spectrin beta, non-erythrocytic 1): enables, TAS PMID:1527002; IMP PMID:17620337; IMP PMID:34211179; IEA
- ADD3 (adducin 3): enables, TAS PMID:8893809; IEA
- BFSP1 (beaded filament structural protein 1): enables, TAS PMID:9628810
- EPB41L4B (erythrocyte membrane protein band 4.1 like 4B): enables, TAS PMID:10783258
- LORICRIN (loricrin cornified envelope precursor protein): enables, TAS PMID:2007607
- ACTR2 (actin related protein 2): enables, IDA PMID:11741539
- VILL (villin like): enables, TAS PMID:9179494
- SYNM (synemin): enables, IDA PMID:11737198; IDA PMID:16777071; IEA; IBA
- CTNNA2 (catenin alpha 2): enables, NAS PMID:8432524
- EPB42 (erythrocyte membrane protein band 4.2): enables, TAS PMID:1350227
- HLA-DRB1 (major histocompatibility complex, class II, DR beta 1): enables, TAS PMID:1281771
- ACTL7B (actin like 7B): enables, TAS PMID:10373328
- KRT84 (keratin 84): enables, NAS PMID:10692104
- KRT2 (keratin 2): enables, TAS PMID:1380918
- ANK3 (ankyrin 3): enables, IMP PMID:17620337; IEA
- YEATS4 (YEATS domain containing 4): enables, NAS PMID:10913114
- ACTL6B (actin like 6B): enables, TAS PMID:10380635
- ACTB (actin beta): enables, TAS PMID:6202424
- TUBG1 (tubulin gamma 1): enables, TAS PMID:1904010
- GFAP (glial fibrillary acidic protein): enables, TAS PMID:2740350; IBA; IEA
- ARPC3 (actin related protein 2/3 complex subunit 3): enables, IDA PMID:11741539; TAS PMID:9230079
- SPTBN2 (spectrin beta, non-erythrocytic 2): enables, TAS PMID:9826670; IEA
- TUBGCP4 (tubulin gamma complex component 4): enables, NAS PMID:10562286
- LMNA (lamin A/C): enables, IMP PMID:23658700; IDA (part of double-strand break repair via nonhomologous end joining; part of DNA double-strand break attachment to nuclear envelope; occurs in nuclear lamina) PMID:31548606; IBA
- DMD (dystrophin): enables, TAS PMID:3282674
- KRT20 (keratin 20): enables, NAS PMID:8359595
- SPTAN1 (spectrin alpha, non-erythrocytic 1): enables, TAS PMID:2307671; IEA
- AGRN (agrin): enables, TAS PMID:9652404
- PPL (periplakin): enables, TAS PMID:9521878
- ARPC5 (actin related protein 2/3 complex subunit 5): enables, IDA PMID:11741539; TAS PMID:9230079
- EPB41L3 (erythrocyte membrane protein band 4.1 like 3): enables, TAS (occurs in neuron) PMID:21966409
- ACTR3 (actin related protein 3): enables, IDA PMID:11741539
- KRT9 (keratin 9): enables, TAS PMID:8647270
- CCDC6 (coiled-coil domain containing 6): enables, TAS PMID:8058316
- ARPC1B (actin related protein 2/3 complex subunit 1B): enables, IDA PMID:11741539; TAS PMID:9230079
- VIM (vimentin): enables, IDA PMID:11889032; IBA; IEA
- SORBS3 (sorbin and SH3 domain containing 3): enables, TAS PMID:9885244
- DSP (desmoplakin): enables, TAS PMID:9887343
- SORBS2 (sorbin and SH3 domain containing 2): enables, TAS PMID:9211900
- MSN (moesin): enables, TAS PMID:1924289
- SPTA1 (spectrin alpha, erythrocytic 1): enables, TAS PMID:1634521; IEA
- TUBE1 (tubulin epsilon 1): enables, TAS PMID:10620804; IBA
- TPM1 (tropomyosin 1): enables, TAS PMID:12686598
- KRT19 (keratin 19): enables, TAS PMID:2448790
- ERBIN (erbb2 interacting protein): enables, NAS PMID:11375975
- TUBA1B (tubulin alpha 1b): enables, IDA PMID:34996871; IEA; IBA
- KRT6B (keratin 6B): enables, TAS PMID:9618173
- SPTBN4 (spectrin beta, non-erythrocytic 4): enables, TAS PMID:11294830; IEA
- TUBGCP3 (tubulin gamma complex component 3): enables, NAS PMID:9566969
- MYL9 (myosin light chain 9): enables, IDA (part of stress fiber assembly; occurs in stress fiber) PMID:39106863; IDA PMID:39106863; IEA
- EPB41 (erythrocyte membrane protein band 4.1): enables, IMP (results in morphogenesis of UBERON:0000232) PMID:6894932; TAS PMID:6894932; IBA
- NEFL (neurofilament light chain): enables, IDA PMID:12432080; IEA
- NEFM (neurofilament medium chain): enables, TAS PMID:3608989; IBA
- ARPC4 (actin related protein 2/3 complex subunit 4): enables, IDA PMID:11741539
- ACTG1 (actin gamma 1): enables, IC PMID:16130169; IEA
- CYLC2 (cylicin 2): enables, TAS PMID:7737358; IEA
- TUBB3 (tubulin beta 3 class III): enables, IDA PMID:34996871; IEA; IBA

Genes annotated directly: enables, IEA; IBA (18):
TUBA1A TUBA1C TUBA3C TUBA3D TUBA3E TUBA4A TUBA8 TUBAL3 TUBB TUBB1 TUBB2A TUBB2B TUBB4A TUBB4B TUBB6 TUBB8 TUBB8B TUBD1

Genes annotated directly: enables, IBA (14):
- ACTA2 (actin alpha 2, smooth muscle)
- ACTC1 (actin alpha cardiac muscle 1)
- ACTG2 (actin gamma 2, smooth muscle)
- ACTL10 (actin like 10)
- ACTL9 (actin like 9)
- ACTR10 (actin related protein 10)
- ACTRT1 (actin related protein T1)
- ACTRT2 (actin related protein T2)
- ACTRT3 (actin related protein T3)
- EPB41L2 (erythrocyte membrane protein band 4.1 like 2)
- LMNB1 (lamin B1)
- LMNB2 (lamin B2)
- PLEC (plectin)
- PRPH (peripherin)

Genes annotated directly: enables, IEA (9):
ADD2, ANK2, CROCC, CYLC1, MAP1S, SPTB, TLN1, TLN2, TUBA4B

Complexes and other annotated entities (1):
- Erythrocyte spectrin complex: enables, NAS PMID:12820899

Further genes annotated to more specific terms (10):
DBNL, POTEJ, ACTBL2, ACTL8, POTEI, PLS3, POTEF, POTEE, ACTN2, POTEKP

Identifier: GO:0005200
Parent terms: is a structural molecule activity
Child terms with annotated genes: structural constituent of presynaptic actin cytoskeleton (1); structural constituent of postsynaptic actin cytoskeleton (11); structural constituent of postsynaptic intermediate filament cytoskeleton (3)
